# histone H4K20 monomethyltransferase activity

Organism: Danio rerio
Source: Gene Ontology annotations
Aspect: molecular function
Evidence codes: IEA electronic annotation; ISS sequence or structural similarity

Catalysis of the reaction: L-lysyl20-[histone H4] + S-adenosyl-L-methionine = H+ + N6-methyl-L-lysyl20-[histone H4] + S-adenosyl-L-homocysteine. This reaction is the addition of a methyl group to the unmethylated lysine residue at position 20 of histone H4, producing histone H4K20me.

Genes annotated directly (6):
- kmt5b (lysine methyltransferase 5B): enables, IEA; ISS
- prdm9 (PR domain containing 9): enables, IEA; ISS
- kmt5aa (lysine methyltransferase 5Aa): enables, IEA; ISS
- kmt5ab (lysine methyltransferase 5Ab): enables, IEA
- prdm6 (PR domain containing 6): enables, IEA
- kmt5c (lysine methyltransferase 5C): enables, IEA

Identifier: GO:0140944
Synonyms: histone H4K20 monomethylation; histone lysine N-monomethyltransferase activity (H4-K20 specific)
Parent terms: is a histone H4K20 methyltransferase activity
